Organism: Homo sapiens
Source: Harmonizome dataset HMDB Metabolites of Enzymes
Set type: metabolite
Association: protein-metabolite associations by manual literature curation
Measurement: association by literature curation

Genes (12):
ABCB1, TUBA4A, CYP3A7, ABCC2, CYP3A5, TUBB, ABCG2, ABCB11, SLC22A3, CYP3A4, ABCC1, ABCC3

Gene list: Vincristine
A vinca alkaloid that has formula C46H56N4O10. (Chemical Entities of Biological Interest Ontology, CHEBI_28445)
Link: http://www.hmdb.ca/metabolites/HMDB14681
